Pathway: Rhesus glycoproteins mediate ammonium transport
Species: Rattus norvegicus
Database: Reactome, Enrichment Map gene sets
Identifier: R-RNO-444411.1
Note: members projected from human orthologs

Genes (3):
Rhag Rhcg Rhbg
